Organism: Homo sapiens
Source: DisGeNET, all sources
Class: Finding

Score 0.1 to 0.3 (18):
- AMPD1 (adenosine monophosphate deaminase 1)
- AMPD3 (adenosine monophosphate deaminase 3)
- ATP5F1D (ATP synthase F1 subunit delta)
- CACNA1S (calcium voltage-gated channel subunit alpha1 S)
- DBH (dopamine beta-hydroxylase)
- DMD (dystrophin)
- GABRA3 (gamma-aminobutyric acid type A receptor subunit alpha3)
- GATA4 (GATA binding protein 4)
- GATA6 (GATA binding protein 6)
- PGK1 (phosphoglycerate kinase 1)
- SCN4A (sodium voltage-gated channel alpha subunit 4)
- SLC16A1 (solute carrier family 16 member 1)
- NR2F2 (nuclear receptor subfamily 2 group F member 2)
- KCNE3 (potassium voltage-gated channel subfamily E regulatory subunit 3)
- MORC2 (MORC family CW-type zinc finger 2)
- TRAPPC11 (trafficking protein particle complex subunit 11)
- CRELD1 (CRELD disulfide isomerase 1)
- KCNJ18 (potassium inwardly rectifying channel subfamily J member 18)

Disease: Exercise-induced muscle fatigue
UMLS: C1855580
